Spinocerebellar Ataxias
Mus musculus, Rat Genome Database disease ontology annotations

A group of dominantly inherited, predominately late-onset, cerebellar ataxias which have been divided into multiple subtypes based on clinical features and genetic mapping. Progressive ataxia is a central feature of these conditions, and in certain subtypes POLYNEUROPATHY; DYSARTHRIA; visual loss; and other disorders may develop. (From Joynt, Clinical Neurology, 1997, Ch65, pp 12-17; J Neuropathol Exp Neurol 1998 Jun;57(6):531-43)

Identifier: DOID:9002121
Synonyms: cerebellar degeneration with slow eye movements; dominantly-inherited spinocerebellar ataxia; dominantly inherited spinocerebellar ataxias; spinocerebellar ataxia; spinocerebellar atrophies; spinocerebellar atrophy
Parent terms: is a Ataxia; is a primary cerebellar degeneration
Child terms with annotated genes: X-linked sideroblastic anemia with ataxia (1); cerebellar ataxia (250); spastic ataxia (58); mitochondrial DNA depletion syndrome 16B (1); Boucher-Neuhauser syndrome (2); X-linked spinocerebellar ataxia 1 (5); Spinocerebellar Ataxia with Epilepsy (1); Spinocerebellar Ataxia and Plaque-Like Deposits (1)
Evidence codes: IEP expression pattern; IMP mutant phenotype; ISO sequence orthology

Genes annotated directly (27):
- Foxc1 (forkhead box C1): ISO from CTD PMID:19668217
- Pum1 (pumilio RNA-binding family member 1): ISO from ClinVar PMID:25741868
- Atxn7 (ataxin 7): ISO from CTD PMID:25664129
- Cacna1a (calcium channel, voltage-dependent, P/Q type, alpha 1A subunit): ISO PMID:10369863; ISO from CTD PMID:11985388; ISO PMID:8988170 | onset, ISO PMID:10945665
- Prkcg (protein kinase C, gamma): ISO PMID:12644968; ISO from CTD PMID:20398063
- Snx14 (sorting nexin 14): ISO from CTD; ISO from ClinVar PMID:25741868
- Kif26b (kinesin family member 26B): ISO from ClinVar
- Rbm17 (RNA binding motif protein 17): ISO from CTD PMID:18337722
- Dync1h1 (dynein cytoplasmic 1 heavy chain 1): ISO from ClinVar PMID:18414213
- Atxn2 (ataxin 2): ISO from CTD PMID:19224595
- Afg3l2 (AFG3-like AAA ATPase 2): ISO from CTD PMID:20208537
- Twnk (twinkle mtDNA helicase): ISO from ClinVar PMID:25741868
- Cic (capicua transcriptional repressor): ISO from CTD PMID:18337722
- Casp7 (caspase 7): ISO PMID:17646170
- Fat1 (FAT atypical cadherin 1): ISO from ClinVar PMID:26489027
- Capn1 (calpain 1): ISO from OMIA PMID:15320590
- Tbp (TATA box binding protein): IMP PMID:21705419 | onset, ISO PMID:11448935
- Kat2a (K(lysine) acetyltransferase 2A): IEP PMID:15932940
- Optn (optineurin): ISO PMID:22318854
- Ppp2r2b (protein phosphatase 2, regulatory subunit B, beta): ISO from CTD PMID:18940801; ISO PMID:20629122
- Atxn1l (ataxin 1-like): ISO from CTD PMID:17322884
- Ercc4 (excision repair cross-complementing rodent repair deficiency, complementation group 4): ISO from ClinVar PMID:20221251
- Atxn10 (ataxin 10): susceptibility, ISO PMID:11017075
- Atxn1 (ataxin 1): ISO from CTD PMID:11719269
- Gfi1 (growth factor independent 1 transcription repressor): ISO from CTD PMID:16122429
- Itpr1 (inositol 1,4,5-trisphosphate receptor 1): ISO from ClinVar PMID:20437544
- Ttbk2 (tau tubulin kinase 2): ISO from CTD PMID:18037885

Genes annotated directly: ISO from CTD (21):
Ano10 Cacna1g Ccdc88c Cwf19l1 Elovl5 Grid2 Grm1 Mme Nop56 Rubcn Scyl1 Sptbn2 Stub1 Syt14 Tdp2 Tgm6 Trpc3 Uba5 Vwa3b Wwox Zfhx3

Further genes annotated to more specific terms (250):
1600014C10Rik, 4930550C14Rik, Abcb7, Adcy5, Adgrv1, Agtr1a, Ahdc1, Alx4, Amer1, Ampd2, Ankfy1, Apoa1, Apob, Aptx, Atad3a, Atcay, Atg4d, Atg5, Atg7, Atm, Atn1, Atp13a2, Atp1a2, Atp1a3, Atp1b2,
Atp2b3, Atp5f1b, Atp8a2, Atxn3, Bak1, Bax, Bean1, Becn1, Bik, Braf, Brat1, Brf1, Brsk2, Ca8, Cacnb4, Camta1, Camta2, Caprin1, Cdh1, Cep104, Cep290, Cers1, Chd8, Chp1, Cit,
Clcn7, Cln6, Cntn4, Coa7, Coq4, Coq8a, Ctnnb1, Ctsa, Cul4b, Cyp7b1, Dab1, Dars2, Dnajc19, Dnajc3, Dnmt1, Dock7, Dysf, Eef2, Eif2a, Elovl4, Ep300, Exosc5, Exosc8, Eya1, Fa2h,
Fat2, Fgf14, Fitm2, Frmd4a, Frmd5, Fxn, Galc, Gba2, Gdap2, Gjc2, Hace1, Hars1, Hdac4, Hibch, Hlcs, Hmox1, Hpdl, Hspa5, Hspa8, Hyou1, Ifng, Ift140, Il2, Il6, Itm2b,
Kcna3, Kcnc1, Kcnc3, Kcnd3, Kcnma1, Kcnn2, Kcnq2, Kcnv2, Kdm5b, Kif1a, Kif1c, Kif7, Kmt2a, Kmt2b, Kmt5b, Kpna4, L1cam, L2hgdh, Letm1, Lrch2, Man2b1, Mapk8ip3, Mars2, Mboat7, Mecp2,
Mks1, Mre11a, Msh6, Msto1, mt-Co3, mt-Cytb, mt-Nd1, mt-Th, Mtcl1, Mtpap, Mttp, Myt1l, Naglu, Naxd, Ndufv1, Nexmif, Nhsl2, Nid1, Nkx6-2, Npc1, Nptx1, Nqo1, Nubpl, Nus1, Ocrl,
Opa1, P4hb, Palb2, Pax6, Pcna, Pde1b, Pdia3, Pdyn, Pex10, Pex6, Phf8, Phka1, Piezo2, Pik3r5, Pitrm1, Pla2g6, Pld3, Pmm2, Pmpca, Pnkp, Pnpla6, Pnpt1, Polg, Polg2, Polr3a,
Polr3b, Prdm16, Prdx3, Prnp, Prx, Pura, Pus7, Rab24, Rab3a, Rfc1, Rfx3, Rnf216, Rnu12, Rpgrip1l, Rpl27a, Rtl9, Rtn4ip1, Ryr1, S100b, Sacs, Samd9l, Sart3, Satb2, Scn2a, Scn8a,
Sel1l, Sema6b, Septin11, Setx, Shank3, Sil1, Skor2, Slc18a2, Slc1a3, Slc25a46, Slc2a1, Slc52a3, Slc9a1, Smyd3, Spen, Spg21, Sptan1, Stxbp1, Surf1, Syne1, Syne2, Tbc1d24, Tcf20, Tdp1, Tenm4,
Tgfbr1, Th, Thap11, Thg1l, Tmem240, Tmem67, Tpp1, Trpv4, Ttpa, Tuba4a, Tubb3, Tubb4a, Unc13a, Vamp1, Vldlr, Vps13d, Vps39, Vps41, Wdr19, Wdr45, Wdr81, Wfs1, Xrcc1, Zbtb18, Zfp236
